Gene set: PMC11203016__F10
Species: Homo sapiens
Database: Harmonizome dataset PFOCR Pathway Figure Associations 2024
Description: Illustration of the Toll-like receptor signaling and apoptosis pathways in M (Pathway Figure Optical Character Recognition, )
Study: PMC11203016
Link: https://pfocr.wikipathways.org/figures/PMC11203016__F10.html
Set type: pathway
Association: protein-pathway associations extracted from figures in published literature
Measurement: association by literature curation

Genes (10):
ATM, CAD, CAPS, CD14, CP, POR, STAC, TIRAP, TOLLIP, TRA
